# negative regulation of glucocorticoid secretion

Organism: Mus musculus
Source: Gene Ontology annotations
Aspect: biological process
Evidence codes: IEA electronic annotation; IGI genetic interaction

Any process that stops, prevents or reduces the frequency, rate or extent of glucocorticoid secretion.

Genes annotated directly (2):
- Cry1 (cryptochrome circadian regulator 1): involved in, IGI with Cry2 PMID:23531614; IEA
- Cry2 (cryptochrome circadian regulator 2): involved in, IGI with Cry1 PMID:23531614; IEA

Further genes annotated to more specific terms (3):
- Nrg1 (neuregulin 1)
- Ptpn11 (protein tyrosine phosphatase, non-receptor type 11)
- Tspo (translocator protein)

Identifier: GO:2000850
Parent terms: is a negative regulation of corticosteroid hormone secretion; is a regulation of glucocorticoid secretion
Regulates: negatively regulates glucocorticoid secretion
Child terms with annotated genes: negative regulation of cortisol secretion (1); negative regulation of corticosterone secretion (2)
